Chenopodium album: curated Gene Ontology annotations
Source: UniProt-GOA
Evidence codes: IDA direct assay

chlorophyll catabolic process (biological process, GO:0015996)
- CACLH (Chlorophyllase type 0): involved in, IDA PMID:12552153

chlorophyllase activity (molecular function, GO:0047746)
- CACLH: enables, IDA PMID:12552153
